Organism: Homo sapiens
Source: DSigDB
Evidence: Therapeutic Target Database

Inhibitor (6):
GABRG2, GABRB2, GABRA5, GABRA2, GABRA1, GABRA3

Compound: (4S)-4-ammoniopentanoate
